coenzyme A biosynthetic process
Homo sapiens, Harmonizome dataset GO Biological Process Annotations 2025

The chemical reactions and pathways resulting in the formation of coenzyme A, 3'-phosphoadenosine-(5')diphospho(4')pantatheine, an acyl carrier in many acylation and acyl-transfer reactions in which the intermediate is a thiol ester. (Gene Ontology, GO_0015937)

Link: http://amigo.geneontology.org/amigo/term/GO:0015937
Set type: biological process
Association: gene-biological process associations from curated gene annotations
Measurement: association by literature curation

Genes (10):
ACOT7, COASY, DCAKD, PANK1, PANK2, PANK3, PANK4, PPCDC, PPCS, SOAT1
